Organism: Arabidopsis thaliana
Source: Gene Ontology annotations
Aspect: molecular function
Evidence codes: IEA electronic annotation

Genes annotated directly: enables, IEA (6):
MAP1A MAP1B MAP1C MAP1D MAP2A MAP2B

GO term: initiator methionyl aminopeptidase activity
Catalysis of the release of N-terminal initiator methionine from peptides.
Identifier: GO:0004239
Parent terms: is a aminopeptidase activity
